Cell type: Red blood cell (erythrocyte), Salivary gland
Species: Homo sapiens
Database: CellMarker 2.0
Cell Ontology: CL:0000232
Papers: The differential immune responses to COVID-22 in peripheral and lung revealed by single-cell RNA sequencing. Cell discovery 2020 (PMID 33101705)
Tissue: Salivary gland
Condition: normal

Marker genes (1):
- HBB (hemoglobin subunit beta): experiment (PMID 33101705)
